# ascending cholangitis

Organism: Homo sapiens
Source: Harmonizome dataset DISEASES Text-mining Gene-Disease Association Evidence Scores
Set type: disease
Association: gene-disease associations from automated text-mining of biomedical literature
Measurement: association by text-mining

Genes (13):
HPCA, ALPG, ALPP, ALPL, CHRM3, SH2D1A, PKD1P6, BSG, PKD1, GUSB, CCK, F2, ALB
